# regulation of b cell apoptotic process

Organism: Homo sapiens
Source: Harmonizome dataset GO Biological Process Annotations 2015
Set type: biological process

Any process that modulates the frequency, rate, or extent of B cell apoptotic process. (Gene Ontology, GO_0002902)

Genes (17):
ADA, AURKB, BAX, BCL10, BCL6, BTK, CD74, FNIP1, FOXP1, HSH2D, IL10, IL2, IRS2, LYN, MIF, NOC2L, PTEN

Link: http://amigo.geneontology.org/amigo/term/GO:0002902
